GO0006869 lipid transport
Mus musculus, miEAA, miRWalk GO mature

microRNAs (24):
mmu-miR-297a-5p mmu-miR-223-3p mmu-miR-7b-5p mmu-miR-301b-3p mmu-miR-15a-5p mmu-miR-541-5p mmu-miR-19b-3p mmu-miR-181b-5p mmu-miR-34b-5p mmu-miR-340-5p mmu-miR-9-5p mmu-miR-30e-5p mmu-miR-124-3p mmu-miR-26a-5p mmu-miR-425-5p mmu-miR-451a mmu-miR-17-5p mmu-miR-33-5p mmu-miR-24-3p mmu-miR-136-5p mmu-let-7b-5p mmu-miR-181a-5p mmu-miR-324-3p mmu-miR-149-5p
